Organism: Homo sapiens
Source: Gene Ontology annotations
Aspect: molecular function
Evidence codes: IDA direct assay; IMP mutant phenotype

Genes annotated directly (1):
- PARK7: enables, IDA (part of protein repair; has input GAPDH) PMID:25416785; IDA PMID:25416785; IMP PMID:26995087; IDA PMID:28596309; 2 more

Shown not to apply (1):
- PARK7 : enables, IDA PMID:31653696

GO term: protein deglycase activity
Catalysis of the removal of a sugar or dicarbonyl from a glycated L-arginine, L-lysine or L-cysteine residue within proteins that have been attacked and modified by glyoxal or 2-oxopropanal.
Identifier: GO:0036524
Synonyms: glyoxylase III
Parent terms: is a hydrolase activity, acting on carbon-nitrogen (but not peptide) bonds, in linear amides; is a catalytic activity, acting on a protein
